Organism: Homo sapiens
Source: Harmonizome dataset HMDB Metabolites of Enzymes
Set type: metabolite
Association: protein-metabolite associations by manual literature curation
Measurement: association by literature curation

Genes (34):
P4HB CEL PNPLA4 MGLL PNLIPRP1 APOC3 CPT1B DGAT2 APOA5 PLB1 MOGAT2 CES1 APOA1 CETP APOA4 SLC27A1 APOB PNLIPRP2 LIPC CD36 LIPA CPT2 MOGAT1 MTTP MOGAT3
LIPF LIPE LPL PNLIP APOE LIPG PNPLA3 DGAT1 CPT1A

Gene list: TG(20:0/22:1(13Z)/20:3n6)
Link: http://www.hmdb.ca/metabolites/HMDB45829
